Organism: Homo sapiens
Source: DISEASES (Jensen lab), knowledge channel; confidence from 1 to 5

Genes annotated directly: confidence 5, MedlinePlus (6):
SLC24A1 TRPM1 CABP4 GPR179 LRIT3 GRM6

Term: congenital stationary night blindness 1B
A congenital stationary night blindness characterized by autosomal recessive inheritance that has material basis in mutation in the GRM6 gene on chromosome 5q35.
Identifier: DOID:0110865
Synonyms: congenital stationary night blindness 1B autosomal recessive; congenital stationary night blindness, type 1B; CSNB1B
Parent terms: is a congenital stationary night blindness; is a autosomal recessive disease
